Organism: Homo sapiens
Source: Enrichr library DepMap WG CRISPR Screens Sanger CellLines 2019
Set type: genes whose CRISPR knockout reduces the fitness of a cancer cell line
Resource: https://depmap.org/

Genes (337):
ABCC12, ABLIM3, ACADSB, ACO2, ACTR1A, ACTR3, ACVR2A, ADH5, AGAP6, AGK, AHCY, AKAP3, AKAP5, AMTN, AMY1B, ANGPTL3, ANKHD1, ANKRD11, ANKRD34B, ANKRD49, ANLN, ANP32A, ANTXR1, AP1S2, ARF6,
ARFGEF1, ARHGAP24, ARHGAP35, ARID3B, ARL3, ARL4A, ARL5A, ARL5B, ARMCX6, ARPC2, ARPC3, ASIC1, ATL2, ATP5F1B, ATP5MGL, ATP5PB, ATP5PD, ATP8A2, AVIL, BAK1, BAZ2B, BCAP31, BCL2L12, BDP1, BIRC2,
BLOC1S6, BMF, BRWD1, BTF3, C12orf57, C17orf58, C18orf32, C19orf53, C1D, C6orf62, CAB39, CC2D2B, CCAR1, CCDC107, CCDC50, CCDC51, CCDC80, CCDC90B, CCNYL1, CD3D, CDCA5, CDK4, CEND1, CENPS, CEP162,
CEP290, CEP295, CEP350, CKS2, CMTM6, CNTN1, COX20, COX7C, COXFA4, CRIPTO, CSTA, CTAGE9, CXXC1, CYCS, CYP3A43, DCTN4, DDX3X, DDX51, DEFA4, DEFB114, DNAJA1, DPP4, DPY30, EEF2KMT, EIF1AY,
EIF2B1, EIF4G2, ELOF1, ELP2, ELP6, EPCAM, ETFRF1, EXOC1, EXOSC1, FAAP24, FAF2, FAM133B, FAM50A, FAN1, FERMT2, FNDC7, FTSJ3, FXYD6, G6PC2, GCOM1, GLUD2, GNAT3, GNG10, GOLGA8M, GOSR1,
GPR161, GPX4, GSTA5, GTF2H2, GTF2IRD2B, GYG1, H2AC12, H2AC4, H2AZ1, H2BC12, H2BC17, H2BC18, HIGD2A, HNRNPA1, HORMAD2, HOXD13, HUS1, IDH3A, IMMT, INTS12, IPPK, ITCH, ITGAV, ITGB1, KATNB1,
KBTBD3, KCNC1, KCTD6, KIDINS220, KLF5, KMT2D, KPNA4, KRTAP10-4, KRTAP4-8, KYNU, LAGE3, LCE3D, LGSN, LIAS, LIMS1, LMAN2L, LRRC39, LRRK2, LYPLA1, MAP1A, MAP1LC3B, MECOM, METTL15, METTL17, METTL5,
METTL6, MICOS10, MIMS1, MIX23, MLST8, MMGT1, MMP8, MOB4, MPHOSPH8, MRPL10, MRPL28, MRPL43, MRPL45, MRPS18C, MRPS22, MTFMT, MYB, MYH9, MYL12A, NAA25, NACA, NBPF4, NDUFA5, NDUFA6, NDUFAB1,
NDUFAF1, NDUFAF2, NDUFB10, NDUFB7, NFIA, NFKBIE, NMT1, NOC4L, NOL11, NOLC1, NOP2, NOP9, NOTCH2NLA, NR1I3, NSUN4, NUFIP2, NUP35, NXF2, OARD1, OTUD6B, P2RY10, PA2G4, PAQR8, PARL, PCDHA8,
PCP4, PDE4DIP, PDE6H, PELO, PFDN1, PFKFB4, PGAM1, PIGW, PIGY, PIK3CA, PINX1, PIP5K1A, PKN2, PLA2R1, PLAC9, PLEKHG4, POLE3, POLR2M, POTED, PPCS, PPIL1, PPP1CA, PPP1R15B, PPT2, PRADC1,
PRDX2, PRP4K, PRPF39, PSMC5, PTBP1, PTK2, PTK7, PTMA, PTPA, PYURF, QRSL1, RAB7A, RAVER2, RFC1, RFK, RGPD2, RGPD4, RHOA, RICTOR, RLIM, RPAIN, RPL22L1, RPS19BP1, RTRAF, RTTN,
RXYLT1, SANBR, SART1, SCAP, SDHD, SFT2D2, SKA3, SLC25A33, SLC25A5, SLC35D2, SMARCD1, SMG7, SMIM3, SNTA1, SNX6, SPANXA2, SPANXC, ST3GAL1, SUB1, TAF2, TAGLN2, TEKT4, THRAP3, TIGD4, TIMM23,
TLK2, TPRKB, TRIM37, TTF1, TYRO3, UBA6, UBE2N, UPK3BL1, UQCR10, USP12, VHL, VPS13D, VPS50, VTI1B, WDR55, WDR74, WFDC11, WNT1, WRN, XAGE3, XPOT, XPR1, YPEL5, YWHAE, YWHAZ,
YY1, ZBED11, ZMAT2, ZMAT5, ZNF320, ZNF429, ZNF44, ZNF559, ZNF593, ZNF658, ZNF99, ZRSR2

Set: IGROV-1
